Set: substance-induced psychosis
Species: Homo sapiens
Database: Harmonizome dataset DISEASES Text-mining Gene-Disease Association Evidence Scores
Set type: disease
Association: gene-disease associations from automated text-mining of biomedical literature
Measurement: association by text-mining

Genes (24):
HTR1A, GLYAT, RND1, FZD3, RREB1, EPHA5, LHB, DRD2, DTNBP1, SLC6A4, CNR1, FAAH, TKT, NDUFS4, CALR, ADAMTS2, IDH2, BCHE, IDH1, NPS, GGT1, FOS, GOT1, GOT2
